Organism: Saccharomyces cerevisiae S288C
Source: Saccharomyces Genome Database phenotype annotations

Genes whose perturbation gives this phenotype (1):
- PMR1 (Ca(2+)/Mn(2+)-transporting P-type ATPase PMR1): null, classical genetics PMID:15610534

Phenotype: resistance to chemicals: normal (calcium(2+) | cyclosporin A)
Parent terms: is a resistance to chemicals: normal
